GO term: calcium-dependent cell-cell adhesion
Species: Gallus gallus
Database: Gene Ontology annotations
Description: The attachment of one cell to another cell via adhesion molecules that require the presence of calcium for the interaction.
Identifier: GO:0016339
Parent terms: is a cell-cell adhesion
Aspect: biological process
Evidence codes: IBA biological aspect of ancestor; IDA direct assay; IEA electronic annotation

Genes annotated directly (2):
- NRCAM (neuronal cell adhesion molecule): involved in, IDA PMID:1527169
- ATP2C1 (ATPase secretory pathway Ca2+ transporting 1): involved in, IEA

Genes annotated directly: involved in, IBA (22):
CDHR1, CDHR5, CDH15, CDH6, CDH20, CDH5, CDH17, CDH7, PCDH12, CDH13, CDH22, LOC414835, CDH3, CDH19, CDH8, CDH9, CDH1, CDH11, CDH12, CDH10, CDH2, CDH4
